# PMC9712105-41375 2022 1726 MOESM2 ESM.xlsx-S8 Proteins Down In resistant-Unnamed 1

Organism: Homo sapiens
Source: Enrichr library Rummagene signatures
Set type: gene sets mined from supplementary tables of open-access papers
Resource: https://rummagene.com/

Labelled down (82):
- A1BG (alpha-1-B glycoprotein)
- ACAT2 (acetyl-CoA acetyltransferase 2)
- ACSL3 (acyl-CoA synthetase long chain family member 3)
- ACTR5 (actin related protein 5)
- AHSG (alpha 2-HS glycoprotein)
- APOC3 (apolipoprotein C3)
- APOH (apolipoprotein H)
- AQR (aquarius intron-binding spliceosomal factor)
- ARMC1 (armadillo repeat containing 1)
- ASAH1 (N-acylsphingosine amidohydrolase 1)
- ASPSCR1 (ASPSCR1 tether for SLC2A4, UBX domain containing)
- ATAD2 (ATPase family AAA domain containing 2)
- BYSL (bystin like)
- CD79A (CD79a molecule)
- CISD2 (CDGSH iron sulfur domain 2)
- CTSD (cathepsin D)
- CYB5B (cytochrome b5 type B)
- DCP1A (decapping mRNA 1A)
- DDX5 (DEAD-box helicase 5)
- DHX37 (DEAH-box helicase 37)
- EDC4 (enhancer of mRNA decapping 4)
- EED (embryonic ectoderm development)
- FADS2 (fatty acid desaturase 2)
- FASN (fatty acid synthase)
- FDFT1 (farnesyl-diphosphate farnesyltransferase 1)
- FDPS (farnesyl diphosphate synthase)
- GAK (cyclin G associated kinase)
- GC (GC vitamin D binding protein)
- GPLD1 (glycosylphosphatidylinositol specific phospholipase D1)
- GRK2 (G protein-coupled receptor kinase 2)
- HACL2 (2-hydroxyacyl-CoA lyase 2)
- HIRIP3 (HIRA interacting protein 3)
- HPX (hemopexin)
- IKZF1 (IKAROS family zinc finger 1)
- KIF22 (kinesin family member 22)
- KIF2C (kinesin family member 2C)
- LGALS9 (galectin 9)
- LGALS9B (galectin 9B)
- LGALS9C (galectin 9C)
- LMAN2 (lectin, mannose binding 2)
- LPCAT2 (lysophosphatidylcholine acyltransferase 2)
- LSS (lanosterol synthase)
- MMAB (metabolism of cobalamin associated B)
- MSH6 (mutS homolog 6)
- MTREX (Mtr4 exosome RNA helicase)
- NUP160 (nucleoporin 160)
- PGLYRP2 (peptidoglycan recognition protein 2)
- PMPCB (peptidase, mitochondrial processing subunit beta)
- POLR2A (RNA polymerase II subunit A)
- POR (cytochrome p450 oxidoreductase)
- PPP4C (protein phosphatase 4 catalytic subunit)
- RAG1 (recombination activating 1)
- RBM28 (RNA binding motif protein 28)
- RCC1 (regulator of chromosome condensation 1)
- RFC2 (replication factor C subunit 2)
- RFC5 (replication factor C subunit 5)
- RIF1 (replication timing regulatory factor 1)
- RPA2 (replication protein A2)
- RPA3 (replication protein A3)
- RPL14 (ribosomal protein L14)
- RPL9 (ribosomal protein L9)
- RPN1 (ribophorin I)
- SKIC8 (SKI8 subunit of superkiller complex)
- SLC25A5 (solute carrier family 25 member 5)
- SMPD4 (sphingomyelin phosphodiesterase 4)
- SNRNP200 (small nuclear ribonucleoprotein U5 subunit 200)
- SRPRB (SRP receptor subunit beta)
- SUN2 (Sad1 and UNC84 domain containing 2)
- SUPT6H (SPT6 homolog, histone chaperone and transcription elongation factor)
- SUZ12 (SUZ12 polycomb repressive complex 2 subunit)
- TAF15 (TATA-box binding protein associated factor 15)
- TF (transferrin)
- THOC6 (THO complex subunit 6)
- TK1 (thymidine kinase 1)
- TM9SF2 (transmembrane 9 superfamily member 2)
- TM9SF3 (transmembrane 9 superfamily member 3)
- TOP2B (DNA topoisomerase II beta)
- TPX2 (TPX2 microtubule nucleation factor)
- TTR (transthyretin)
- TUBB (tubulin beta class I)
- U2AF1 (U2 small nuclear RNA auxiliary factor 1)
- VASN (vasorin)

Study: PMC9712105
